Gene list: PMC3307061-onc2011301x21.xls-gene sets-Raouf Com Vs DifLum Up
Species: Homo sapiens
Database: Enrichr library Rummagene signatures
Study: PMC3307061
Set type: gene sets mined from supplementary tables of open-access papers
Resource: https://rummagene.com/

Labelled up (108):
- ABCD1 (ATP binding cassette subfamily D member 1)
- ABHD17A (abhydrolase domain containing 17A, depalmitoylase)
- AFDN (afadin, adherens junction formation factor)
- AGA (aspartylglucosaminidase)
- ALS2CL (ALS2 C-terminal like)
- ANTKMT (adenine nucleotide translocase lysine methyltransferase)
- APEH (acylaminoacyl-peptide hydrolase)
- AURKB (aurora kinase B)
- CBR3 (carbonyl reductase 3)
- CCDC124 (coiled-coil domain containing 124)
- CDC20 (cell division cycle 20)
- COL6A2 (collagen type VI alpha 2 chain)
- COMMD4 (COMM domain containing 4)
- CPD (carboxypeptidase D)
- CRTAP (cartilage associated protein)
- CYBA (cytochrome b-245 alpha chain)
- DDX51 (DEAD-box helicase 51)
- DMWD (DM1 locus, WD repeat containing)
- EDEM2 (ER degradation enhancing alpha-mannosidase like protein 2)
- ELP6 (elongator acetyltransferase complex subunit 6)
- EVA1C (eva-1 homolog C)
- EXO1 (exonuclease 1)
- FAH (fumarylacetoacetate hydrolase)
- FASN (fatty acid synthase)
- FLNA (filamin A)
- FOXRED2 (FAD dependent oxidoreductase domain containing 2)
- GBGT1 (globoside alpha-1,3-N-acetylgalactosaminyltransferase 1 (FORS blood group))
- GGCX (gamma-glutamyl carboxylase)
- GMDS (GDP-mannose 4,6-dehydratase)
- GTF2F1 (general transcription factor IIF subunit 1)
- H1-10 (H1.10 linker histone)
- H2AX (H2A.X variant histone)
- HDDC2 (HD domain containing 2)
- HEXA (hexosaminidase subunit alpha)
- HMGA1 (high mobility group AT-hook 1)
- INPP5D (inositol polyphosphate-5-phosphatase D)
- JUND (JunD proto-oncogene, AP-1 transcription factor subunit)
- LDHB (lactate dehydrogenase B)
- LRFN4 (leucine rich repeat and fibronectin type III domain containing 4)
- LRR1 (leucine rich repeat protein 1)
- MCRIP2 (MAPK regulated corepressor interacting protein 2)
- MGAT4B (alpha-1,3-mannosyl-glycoprotein 4-beta-N-acetylglucosaminyltransferase B)
- MGME1 (mitochondrial genome maintenance exonuclease 1)
- MICAL3 (microtubule associated monooxygenase, calponin and LIM domain containing 3)
- MKI67 (marker of proliferation Ki-67)
- MKNK1 (MAPK interacting serine/threonine kinase 1)
- MREG (melanoregulin)
- MRPL22 (mitochondrial ribosomal protein L22)
- MRPL41 (mitochondrial ribosomal protein L41)
- MYORG (myogenesis regulating glycosidase)
- NBEAL2 (neurobeachin like 2)
- NCOR2 (nuclear receptor corepressor 2)
- NEK2 (NIMA related kinase 2)
- NFKBIB (NFKB inhibitor beta)
- NOP53 (NOP53 ribosome biogenesis factor)
- NUDT3 (nudix hydrolase 3)
- OCEL1 (occludin/ELL domain containing 1)
- PAXX (PAXX non-homologous end joining factor)
- PCBD2 (pterin-4 alpha-carbinolamine dehydratase 2)
- PELO (pelota mRNA surveillance and ribosome rescue factor)
- PEMT (phosphatidylethanolamine N-methyltransferase)
- PGP (phosphoglycolate phosphatase)
- POP7 (POP7 ribonuclease P/MRP subunit)
- PPIE (peptidylprolyl isomerase E)
- PRR3 (proline rich 3)
- PSMD7 (proteasome 26S subunit, non-ATPase 7)
- RALB (RAS like proto-oncogene B)
- RARG (retinoic acid receptor gamma)
- RHOF (ras homolog family member F, filopodia associated)
- RNF126 (ring finger protein 126)
- RNF24 (ring finger protein 24)
- SCAND1 (SCAN domain containing 1)
- SIAH2 (siah E3 ubiquitin protein ligase 2)
- SLC39A3 (solute carrier family 39 member 3)
- SNORC (secondary ossification center associated regulator of chondrocyte maturation)
- SOCS5 (suppressor of cytokine signaling 5)
- SPC24 (SPC24 component of NDC80 kinetochore complex)
- SRR (serine racemase)
- SSH1 (slingshot protein phosphatase 1)
- STARD10 (StAR related lipid transfer domain containing 10)
- SUFU (SUFU negative regulator of hedgehog signaling)
- SUV39H1 (SUV39H1 histone lysine methyltransferase)
- SYTL1 (synaptotagmin like 1)
- TCEA2 (transcription elongation factor A2)
- TFDP1 (transcription factor Dp-1)
- TFDP3 (transcription factor Dp family member 3)
- TGM5 (transglutaminase 5)
- THOC5 (THO complex subunit 5)
- TMED1 (transmembrane p24 trafficking protein 1)
- TMEM102 (transmembrane protein 102)
- TMEM160 (transmembrane protein 160)
- TMEM220 (transmembrane protein 220)
- TMEM54 (transmembrane protein 54)
- TMPRSS4 (transmembrane serine protease 4)
- TOR1B (torsin family 1 member B)
- TPX2 (TPX2 microtubule nucleation factor)
- TRIM69 (tripartite motif containing 69)
- TRPV4 (transient receptor potential cation channel subfamily V member 4)
- TUSC2 (tumor suppressor 2, mitochondrial calcium regulator)
- UBTF (upstream binding transcription factor)
- URM1 (ubiquitin related modifier 1)
- VSNL1 (visinin like 1)
- WLS (Wnt ligand secretion mediator)
- YAE1 (YAE1 maturation factor of ABCE1)
- ZDHHC16 (zDHHC palmitoyltransferase 16)
- ZNF512B (zinc finger protein 512B)
- ZNF521 (zinc finger protein 521)
- ZNHIT2 (zinc finger HIT-type containing 2)
